response to ionizing radiation
Canis lupus familiaris, Gene Ontology annotations

Any process that results in a change in state or activity of a cell or an organism (in terms of movement, secretion, enzyme production, gene expression, etc.) as a result of a ionizing radiation stimulus. Ionizing radiation is radiation with sufficient energy to remove electrons from atoms and may arise from spontaneous decay of unstable isotopes, resulting in alpha and beta particles and gamma rays. Ionizing radiation also includes X-rays.

Identifier: GO:0010212
Synonyms: response to ionising radiation; response to ionizing radiation stimulus
Parent terms: is a response to radiation
Child terms with annotated genes: response to X-ray (7); response to gamma radiation (14); cellular response to ionizing radiation (32)
Aspect: biological process
Evidence codes: IBA biological aspect of ancestor; IEA electronic annotation

Genes annotated directly (3):
- MTA1 (metastasis associated 1): involved in, IBA; IEA
- NABP2 (nucleic acid binding protein 2): involved in, IBA; IEA
- NABP1 (nucleic acid binding protein 1): involved in, IBA; IEA

Genes annotated directly: involved in, IEA (21):
ABRAXAS1 ATM BABAM1 BABAM2 BRCA1 CLK2 EYA3 FUNDC2 INIP INTS3 LIG4 LOC610150 PAXIP1 RFWD3 RNF168 SMPD1 STK11 TICRR TOPBP1 UIMC1 XRCC6

Further genes annotated to more specific terms (33):
ATR BLM CDKN1A CLOCK CNOT12 DCUN1D3 ECT2 EEF1D EGR1 FANCD2 FIGNL1 HRAS INO80 INTS7 MAP3K20 MEN1 NET1 NIPBL PRKAA1 RAD1 RAD51 RAD9A RHNO1 RHOB SFRP1
SFRP2 TANK TMEM109 TNF WRN XRCC4 XRCC5 YAP1
